circular intestinal visceral muscle fiber
Drosophila melanogaster, Alliance of Genome Resources curated wild-type expression

Circular fiber of the intestinal visceral muscle.

Identifier: FBbt:00005072
Synonyms: circular visceral muscle fibers
Parent terms: is a visceral muscle fiber

Genes expressed here (36):
- Amnionless (amnionless): (embryonic stage 13, RNA in situ); (embryonic stage 14, RNA in situ); 2 more
- bab1 (bric a brac 1): (third instar larval stage, in situ reporter) PMID:20698983
- bab2 (bric a brac 2): (embryonic stage 16, RNA in situ); (embryonic stage 13, RNA in situ); 2 more
- betaTub85D (beta-Tubulin at 85D): (embryonic stage 12, RNA in situ) PMID:19253394; (embryonic stage 14, RNA in situ) PMID:19253394; 1 more
- bin (biniou): (embryonic stage 13, RNA in situ); (embryonic stage 16, RNA in situ); 2 more
- CG33217 (uncharacterized protein): (embryonic stage 13, RNA in situ); (embryonic stage 14, RNA in situ); 2 more
- CG9416 (uncharacterized protein): (embryonic stage 14, RNA in situ); (embryonic stage 13, RNA in situ); 2 more
- CG9837 (uncharacterized protein): (embryonic stage 16, RNA in situ); (embryonic stage 13, RNA in situ); 2 more
- Dg (Dystroglycan): (embryonic stage 14, RNA in situ); (embryonic stage 16, RNA in situ); 2 more
- disco-r (disco-related): (embryonic stage 16, RNA in situ); (embryonic stage 13, RNA in situ); 2 more
- Dys (Dystrophin): (embryonic stage 13, RNA in situ); (embryonic stage 15, RNA in situ); 2 more
- ECSIT (ECSIT): (embryonic stage 14, RNA in situ); (embryonic stage 16, RNA in situ); 2 more
- egl (egalitarian): (embryonic stage 15, RNA in situ); (embryonic stage 13, RNA in situ); 2 more
- for (foraging): (embryonic stage 14, RNA in situ); (embryonic stage 15, RNA in situ); 2 more
- Grip (Glutamate receptor interacting protein): (embryonic stage 16, RNA in situ); (embryonic stage 15, RNA in situ); 2 more
- Hand (hand): (embryonic stage 14, in situ reporter) PMID:16455308; (second instar larval stage, in situ reporter) PMID:17511863; 15 more
- hid (head involution defective): (embryonic stage 13, RNA in situ); (embryonic stage 16, RNA in situ); 2 more
- how (held out wings): (wandering third instar larval stage, in situ reporter) PMID:19141677
- KrT95D (Krueppel target at 95D): (embryonic stage 16, RNA in situ); (embryonic stage 15, RNA in situ); 2 more
- Mef2 (Myocyte enhancer factor 2): (embryonic stage 15, RNA in situ); (embryonic stage 13, RNA in situ); 2 more
- Mipp1 (Multiple inositol polyphosphate phosphatase 1): (embryonic stage 13, RNA in situ); (embryonic stage 15, RNA in situ); 2 more
- Mkp3 (Mitogen-activated protein kinase phosphatase 3): (embryonic stage 13, RNA in situ); (embryonic stage 16, RNA in situ); 2 more
- NetA (Netrin-A): (embryonic stage 16, RNA in situ); (embryonic stage 15, RNA in situ); 2 more
- NetB (Netrin-B): (embryonic stage 15, RNA in situ); (embryonic stage 16, RNA in situ); 2 more
- Non3 (Novel nucleolar protein 3): (embryonic stage 14, RNA in situ); (embryonic stage 16, RNA in situ); 2 more
- Nrt (Neurotactin): (embryonic stage 14, RNA in situ); (embryonic stage 16, RNA in situ); 2 more
- PH4alphaSG1 (prolyl-4-hydroxylase-alpha SG1): (embryonic stage 16, RNA in situ); (embryonic stage 14, RNA in situ); 2 more
- Reg-2 (Rhythmically expressed gene 2): (embryonic stage 14, RNA in situ); (embryonic stage 16, RNA in situ); 2 more
- RunxA (Runt related A): (embryonic stage 16, RNA in situ); (embryonic stage 14, RNA in situ); 2 more
- slow (slowdown): (embryonic stage 15, RNA in situ); (embryonic stage 14, RNA in situ); 2 more
- Tab2 (TAK1-associated binding protein 2): (third instar larval stage, in situ reporter) PMID:20698983
- tey (teyrha-meyrha): (embryonic stage 16, RNA in situ); (embryonic stage 13, RNA in situ); 2 more
- vig (vasa intronic gene): (embryonic stage 15, RNA in situ); (embryonic stage 14, RNA in situ); 2 more
- vn (vein): (adult stage, in situ reporter) PMID:21440535; (wandering third instar larval stage, in situ reporter) PMID:19141677
- wgn (wengen): (embryonic stage 15, RNA in situ); (embryonic stage 14, RNA in situ); 2 more
- wls (wntless): (embryonic stage 14, RNA in situ); (embryonic stage 13, RNA in situ); 2 more
